Gene list: Increased Lung Tumor Incidence MP:0008014
Species: Mus musculus
Database: Enrichr library MGI Mammalian Phenotype Level 4 2024
Set type: genes associated with a phenotype
Resource: http://www.informatics.jax.org/

Genes (30):
- Btg3 (BTG anti-proliferation factor 3)
- Bub1 (BUB1, mitotic checkpoint serine/threonine kinase)
- Cbx7 (chromobox 7)
- Cdkn2c (cyclin dependent kinase inhibitor 2C)
- Chuk (conserved helix-loop-helix ubiquitous kinase)
- Col1a1 (collagen, type I, alpha 1)
- Cul9 (cullin 9)
- Dok2 (docking protein 2)
- Fen1 (flap structure specific endonuclease 1)
- Fzr1 (fizzy and cell division cycle 20 related 1)
- Gprc5a (G protein-coupled receptor, family C, group 5, member A)
- Hace1 (HECT domain and ankyrin repeat containing, E3 ubiquitin protein ligase 1)
- Kras (Kras proto-oncogene, GTPase)
- Men1 (multiple endocrine neoplasia 1)
- Msh2 (mutS homolog 2)
- Nkx2-9 (NK2 homeobox 9)
- Pinx1 (PIN2/TERF1 interacting, telomerase inhibitor 1)
- Plk3 (polo like kinase 3)
- Pold1 (polymerase (DNA directed), delta 1, catalytic subunit)
- Pole (polymerase (DNA directed), epsilon)
- Ppp2r1a (protein phosphatase 2, regulatory subunit A, alpha)
- Psmb9 (proteasome (prosome, macropain) subunit, beta type 9 (large multifunctional peptidase 2))
- Rb1 (RB transcriptional corepressor 1)
- S1pr2 (sphingosine-1-phosphate receptor 2)
- Sirt2 (sirtuin 2)
- Smad4 (SMAD family member 4)
- Spry2 (sprouty RTK signaling antagonist 2)
- Usp24 (ubiquitin specific peptidase 24)
- Wwox (WW domain-containing oxidoreductase)
- Xpc (xeroderma pigmentosum, complementation group C)
